microtubule minus-end
Macaca mulatta, Gene Ontology annotations

The end of a microtubule that does not preferentially grow (polymerize).

Identifier: GO:0036449
Synonyms: microtubule minus end
Parent terms: is a microtubule end
Aspect: cellular component
Evidence codes: IBA biological aspect of ancestor; IEA electronic annotation

Genes annotated directly (6):
- ASPM (assembly factor for spindle microtubules): located in, IEA
- CAMSAP1 (calmodulin regulated spectrin associated protein 1): colocalizes with, IBA; IEA
- CAMSAP2 (calmodulin regulated spectrin associated protein family member 2): colocalizes with, IBA; IEA | located in, IEA
- CAMSAP3 (calmodulin regulated spectrin associated protein family member 3): colocalizes with, IBA; IEA | located in, IEA
- NUMA1 (nuclear mitotic apparatus protein 1): located in, IEA
- ABRAXAS2 (abraxas 2, BRISC complex subunit): colocalizes with, IEA
